Gene set: negative regulation of vitamin d biosynthetic process
Species: Homo sapiens
Database: Harmonizome dataset GO Biological Process Annotations
Description: Any process that decreases the rate, frequency or extent of a vitamin D biosynthetic process. Vitamin D biosynthesis is the chemical reactions and pathways resulting in the formation of vitamin D, any of a group of related, fat-soluble compounds that are derived from delta-5,7 steroids and play a central role in calcium metabolism. Specific forms of vitamin D include calciferol (ergocalciferol; vitamin D2) and cholecalciferol (calciol; vitamin D3). (Gene Ontology, GO_0010957)
Link: http://amigo.geneontology.org/amigo/term/GO:0010957
Set type: biological process
Association: gene-biological process associations from curated gene annotations
Measurement: association by literature curation

Genes (5):
CYP27B1, GFI1, NFKB1, SNAI1, SNAI2
